Organism: Homo sapiens
Source: Probes & Drugs

Targets (9):
- ABCC4 (ATP binding cassette subfamily C member 4 (PEL blood group)): cellular pActivity 4.55
- DACA: inhibitor; drug target
- DACB: inhibitor; drug target
- DACC: inhibitor; drug target
- FTSI: inhibitor; drug target
- MRCA: inhibitor; drug target
- MRCB: inhibitor; drug target
- MRDA: inhibitor; drug target
- PDE4A (phosphodiesterase 4A): biochemical pActivity 5.79

Compound: CEFUROXIME AXETIL
